LINC02579
Homo sapiens, Enrichr library lncHUB lncRNA Co-Expression

Set type: genes whose expression correlates most with the named gene across public RNA-seq samples
Resource: https://amp.pharm.mssm.edu/lnchub/

Genes (100):
- NECTIN1 (nectin cell adhesion molecule 1)
- FAT2 (FAT atypical cadherin 2)
- CIP2A (cellular inhibitor of PP2A)
- OTULIN (OTU deubiquitinase with linear linkage specificity)
- TK1 (thymidine kinase 1)
- AMMECR1 (AMMECR nuclear protein 1)
- IKBKE (inhibitor of nuclear factor kappa B kinase subunit epsilon)
- LYLDT1 (lysosomal-lipid droplet tether 1)
- HROB (homologous recombination factor with OB-fold)
- DSG3 (desmoglein 3)
- PERP (p53 apoptosis effector related to PMP22)
- RCC2 (regulator of chromosome condensation 2)
- IL17REL (interleukin 17 receptor E like)
- TDG (thymine DNA glycosylase)
- POGLUT1 (protein O-glucosyltransferase 1)
- SENP1 (SUMO specific peptidase 1)
- FRRS1 (ferric chelate reductase 1)
- DDIAS (DNA damage induced apoptosis suppressor)
- RFC4 (replication factor C subunit 4)
- DRC9 (dynein regulatory complex subunit 9)
- PITX1 (paired like homeodomain 1)
- ALG1L1P (ALG1 like 1, pseudogene)
- BCL11A (BCL11 transcription factor A)
- CKAP4 (cytoskeleton associated protein 4)
- GPR87 (G protein-coupled receptor 87)
- DAPP1 (dual adaptor of phosphotyrosine and 3-phosphoinositides 1)
- TMPRSS13 (transmembrane serine protease 13)
- RNF19B (ring finger protein 19B)
- RELB (RELB proto-oncogene, NF-kB subunit)
- PKP1 (plakophilin 1)
- DSP (desmoplakin)
- MCM2 (minichromosome maintenance complex component 2)
- TRIM29 (tripartite motif containing 29)
- CHRNA6 (cholinergic receptor nicotinic alpha 6 subunit)
- IQANK1 (IQ motif and ankyrin repeat containing 1)
- PTPRF (protein tyrosine phosphatase receptor type F)
- FANCE (FA complementation group E)
- EIF4G1 (eukaryotic translation initiation factor 4 gamma 1)
- VRK2 (VRK serine/threonine kinase 2)
- IRF6 (interferon regulatory factor 6)
- RSRC1 (arginine and serine rich coiled-coil 1)
- CLEC7A (C-type lectin domain containing 7A)
- OTX1 (orthodenticle homeobox 1)
- PLK4 (polo like kinase 4)
- ACAP2 (ArfGAP with coiled-coil, ankyrin repeat and PH domains 2)
- SACK1B (scaffolding CK1 anchoring protein B)
- EDARADD (EDAR associated via death domain)
- DTX2 (deltex E3 ubiquitin ligase 2)
- CENPI (centromere protein I)
- GARIN5B (golgi associated RAB2 interactor family member 5B)
- MASTL (microtubule associated serine/threonine kinase like)
- TP63 (tumor protein p63)
- KPNA4 (karyopherin subunit alpha 4)
- APOBEC3B (apolipoprotein B mRNA editing enzyme catalytic subunit 3B)
- PGM2 (phosphoglucomutase 2)
- NEDD1 (NEDD1 gamma-tubulin ring complex targeting factor)
- GMPS (guanosine monophosphate synthase)
- PSMD2 (proteasome 26S subunit ubiquitin receptor, non-ATPase 2)
- HCAR3 (hydroxycarboxylic acid receptor 3)
- GJB3 (gap junction protein beta 3)
- GINS4 (GINS complex subunit 4)
- INPP1 (inositol polyphosphate-1-phosphatase)
- S1PR5 (sphingosine-1-phosphate receptor 5)
- KREMEN2 (kringle containing transmembrane protein 2)
- F11R (F11 receptor)
- ABCA13 (ATP binding cassette subfamily A member 13)
- KRT15 (keratin 15)
- IGSF9 (immunoglobulin superfamily member 9)
- MARK1 (microtubule affinity regulating kinase 1)
- TRIM59 (tripartite motif containing 59)
- RNF168 (ring finger protein 168)
- C12orf56 (chromosome 12 open reading frame 56)
- PRRG4 (proline rich and Gla domain 4)
- ACTL6A (actin like 6A)
- MTMR1 (myotubularin related protein 1)
- NCK1 (NCK adaptor protein 1)
- SOX14 (SRY-box transcription factor 14)
- FOXN1 (forkhead box N1)
- SMC4 (structural maintenance of chromosomes 4)
- SERTAD2 (SERTA domain containing 2)
- TP73 (tumor protein p73)
- TET3 (tet methylcytosine dioxygenase 3)
- KRT5 (keratin 5)
- NAA50 (N-alpha-acetyltransferase 50, NatE catalytic subunit)
- DSC3 (desmocollin 3)
- PSME4 (proteasome activator subunit 4)
- NCAPH (non-SMC condensin I complex subunit H)
- BMAL2 (basic helix-loop-helix ARNT like 2)
- TMTC3 (transmembrane O-mannosyltransferase targeting cadherins 3)
- WDR53 (WD repeat domain 53)
- KCMF1 (potassium channel modulatory factor 1)
- PEDS1 (plasmanylethanolamine desaturase 1)
- CNOT9 (CCR4-NOT transcription complex subunit 9)
- XXYLT1 (xyloside xylosyltransferase 1)
- HMSD (histocompatibility minor serpin domain containing)
- LSG1 (large 60S subunit nuclear export GTPase 1)
- XG (Xg glycoprotein (Xg blood group))
- GJB5 (gap junction protein beta 5)
- ARHGEF19 (Rho guanine nucleotide exchange factor 19)
- POLQ (DNA polymerase theta)
